small-subunit processome assembly
Aspergillus nidulans FGSC A4, Gene Ontology annotations

The aggregation, arrangement and bonding together of proteins and RNA molecules to form a small-subunit processome.

Identifier: GO:0034462
Synonyms: small subunit processome assembly; SSU processome assembly
Parent terms: is a protein-RNA complex assembly; part of cytosolic small ribosomal subunit assembly
Aspect: biological process
Evidence codes: IBA biological aspect of ancestor; IEA electronic annotation

Genes annotated directly (2):
- esf2: involved in, IBA
- mrd1 (RNA-binding ribosome biosynthesis protein MRD1): involved in, IEA
